Gene list: PMC8961674-Table2.XLSX-Retinitis pigmentosa-Genes HS MAP3K14
Species: Homo sapiens
Database: Enrichr library Rummagene kinases
Study: PMC8961674
Set type: gene sets mined from supplementary tables of open-access papers
Resource: https://rummagene.com/

Genes (75):
ABCA4, ADIPOR1, AGBL5, AHR, ARHGEF18, ARL2BP, ARL3, ARL6, BBS1, BBS2, BEST1, CERKL, CLCC1, CLRN1, CNGA1, CNGB1, CRB1, CRX, DHDDS, DHX38, EMC1, FAM161A, FSCN2, GUCA1B, HGSNAT,
HK1, IDH3B, IFT140, IFT172, IMPDH1, IMPG1, IMPG2, KIZ, KLHL7, LRAT, MAK, MERTK, MVK, NEK2, NEUROD1, NR2E3, NRL, PDE6A, PDE6B, PDE6G, POMGNT1, PRCD, PROM1, PRPF3, PRPF31,
PRPF4, PRPF6, PRPF8, PRPH2, RBP3, RDH12, REEP6, RGR, RHO, RLBP1, ROM1, RP1, RP1L1, RPE65, SAG, SEMA4A, SLC7A14, SNRNP200, SPATA7, SPP2, TOPORS, TRNT1, TTC8, TULP1, USH2A
